KIF25 (Homo sapiens): relations recorded in curated interaction databases

KIF25 interacts with DDX19B (BioGRID) [PMID 33961781]; HDAC1 (BioGRID) [PMID 20154723]; MYC (IntAct) [PMID 21150319].